ubiquitin protein ligase binding
Gallus gallus, Gene Ontology annotations

Binding to a ubiquitin protein ligase enzyme, any of the E3 proteins.

Identifier: GO:0031625
Synonyms: ubiquitin ligase binding
Parent terms: is a ubiquitin-like protein ligase binding
Aspect: molecular function
Evidence codes: IBA biological aspect of ancestor; IEA electronic annotation; ISO sequence orthology; ISS sequence or structural similarity

Genes annotated directly (2):
- ATXN3 (ataxin 3): enables, ISS
- FZD4 (frizzled class receptor 4): enables, IEA; ISO PMID:11044615

Genes annotated directly: enables, IEA (150):
- UBE2W (ubiquitin conjugating enzyme E2 W (putative))
- BAG2 (BAG cochaperone 2)
- BAG5 (BAG cochaperone 5)
- NDUFS2 (NADH:ubiquinone oxidoreductase core subunit S2)
- MC4R (melanocortin 4 receptor)
- TMEM173 (transmembrane protein 173)
- USP13 (ubiquitin specific peptidase 13)
- FAF1 (Fas associated factor 1)
- OTUB1 (OTU deubiquitinase, ubiquitin aldehyde binding 1)
- CASP10 (caspase 10)
- FZD8 (frizzled class receptor 8)
- SQSTM1 (sequestosome 1)
- SLC22A18 (solute carrier family 22 member 18)
- XRCC5 (X-ray repair cross complementing 5)
- FBXO7 (F-box protein 7)
- TRAF4 (TNF receptor associated factor 4)
- SYT11 (synaptotagmin 11)
- ARRDC1 (arrestin domain containing 1)
- UBE2T (ubiquitin conjugating enzyme E2 T)
- ABCB1LA (ATP-binding cassette, sub-family B (MDR/TAP), member 1-like A)
- HAPSTR1 (HUWE1 associated protein modifying stress responses)
- TRAF5 (TNF receptor associated factor 5)
- A0A8V0XAB0
- MFHAS1 (malignant fibrous histiocytoma amplified sequence 1)
- ARIH1 (ariadne RBR E3 ubiquitin protein ligase 1)
- SMAD5 (SMAD family member 5)
- SMAD6 (SMAD family member 6)
- TRIB1 (tribbles pseudokinase 1)
- TRIM28 (tripartite motif containing 28)
- TRAF2 (TNF receptor associated factor 2)
- HIF1A (hypoxia inducible factor 1 alpha subunit)
- BAG4 (BAG cochaperone 4)
- HSPA9 (heat shock protein family A (Hsp70) member 9)
- GPR37 (G protein-coupled receptor 37)
- EGFR (epidermal growth factor receptor)
- PRR5L (proline rich 5 like)
- VCL (vinculin)
- NLK (nemo like kinase)
- HSP90AB1 (heat shock protein 90 alpha family class B member 1)
- ATP6V0C (ATPase H+ transporting V0 subunit c)
- UBE2J2 (ubiquitin conjugating enzyme E2 J2)
- FBXW7 (F-box and WD repeat domain containing 7)
- RALA (RAS like proto-oncogene A)
- BLZF1 (basic leucine zipper nuclear factor 1)
- GABARAPL1 (GABA type A receptor associated protein like 1)
- TRAF1 (TNF receptor associated factor 1)
- WFS1 (wolframin ER transmembrane glycoprotein)
- UBE2G1 (ubiquitin conjugating enzyme E2 G1)
- KCNH2 (potassium voltage-gated channel subfamily H member 2)
- CACUL1 (CDK2 associated cullin domain 1)
- SMC6 (structural maintenance of chromosomes 6)
- MYOD1 (myogenic differentiation 1)
- UCHL1 (ubiquitin C-terminal hydrolase L1)
- NEK6 (NIMA related kinase 6)
- SLF1 (SMC5-SMC6 complex localization factor 1)
- PSMD1 (proteasome 26S subunit, non-ATPase 1)
- FAF2 (Fas associated factor family member 2)
- BCL2 (BCL2 apoptosis regulator)
- RBX1 (ring-box 1)
- YOD1 (YOD1 deubiquitinase)
- MFN2 (mitofusin 2)
- CXCR4 (C-X-C motif chemokine receptor 4)
- PRKAR2B (protein kinase cAMP-dependent type II regulatory subunit beta)
- MDM2 (MDM2 proto-oncogene)
- ELOB (elongin B)
- IKBKE (inhibitor of nuclear factor kappa B kinase subunit epsilon)
- RB1 (RB transcriptional corepressor 1)
- APC (APC, WNT signaling pathway regulator)
- WBP1L (WW domain binding protein 1-like)
- PAX6 (paired box 6)
- RPA2 (replication protein A2)
- GLMN (glomulin, FKBP associated protein)
- SCAMP3 (secretory carrier membrane protein 3)
- AUP1 (AUP1 lipid droplet regulating VLDL assembly factor)
- PRDX6 (peroxiredoxin 6)
- PA2G4 (proliferation-associated 2G4, 38kDa)
- ACVR1B (activin A receptor type 1B)
- NFE2L2 (nuclear factor, erythroid 2 like 2)
- UBXN7 (UBX domain protein 7)
- BRCA1 (BRCA1 DNA repair associated)
- PRKAR2A (protein kinase cAMP-dependent type II regulatory subunit alpha)
- YWHAZ (tyrosine 3-monooxygenase/tryptophan 5-monooxygenase activation protein zeta)
- CUL1 (cullin 1)
- SPG20 (spastic paraplegia 20 (Troyer syndrome))
- STX8 (syntaxin 8)
- KDM4A (lysine demethylase 4A)
- CCT2 (chaperonin containing TCP1 subunit 2)
- JAK1 (Janus kinase 1)
- FOXO1 (forkhead box O1)
- DTX1 (deltex E3 ubiquitin ligase 1)
- FZD6 (frizzled class receptor 6)
- PINK1 (PTEN induced putative kinase 1)
- RPL5 (ribosomal protein L5)
- PRKAR1A (protein kinase cAMP-dependent type I regulatory subunit alpha)
- STUB1 (STIP1 homology and U-box containing protein 1)
- MC1R (melanocortin 1 receptor)
- CBS (cystathionine beta-synthase)
- HERC2 (HECT and RLD domain containing E3 ubiquitin protein ligase 2)
- PCBP2 (poly(rC) binding protein 2)
- FANCL (Fanconi anemia complementation group L)
- RPL23 (ribosomal protein L23)
- LOC107051449 (beta-arrestin-1)
- SHPRH (SNF2 histone linker PHD RING helicase)
- TPI1 (triosephosphate isomerase 1)
- BECN1 (beclin 1)
- CALR (calreticulin)
- UBE2K (ubiquitin conjugating enzyme E2 K)
- UBE2J1 (ubiquitin conjugating enzyme E2 J1)
- CASC3 (cancer susceptibility candidate 3)
- LOC101748577 (uncharacterized LOC101748577)
- PIAS4 (protein inhibitor of activated STAT 4)
- PARK2 (parkin RBR E3 ubiquitin protein ligase)
- HSPA5 (heat shock 70kDa protein 5 (glucose-regulated protein, 78kDa))
- AICDA (activation induced cytidine deaminase)
- KCNQ1 (potassium voltage-gated channel subfamily Q member 1)
- DNAJA1 (DnaJ heat shock protein family (Hsp40) member A1)
- DNM1L (dynamin 1 like)
- RFFL (ring finger and FYVE like domain containing E3 ubiquitin protein ligase)
- CASP8 (caspase 8)
- MUL1 (mitochondrial E3 ubiquitin protein ligase 1)
- HSPA8 (heat shock protein family A (Hsp70) member 8)
- USP25 (ubiquitin specific peptidase 25)
- ERLIN1 (ER lipid raft associated 1)
- YWHAE (tyrosine 3-monooxygenase/tryptophan 5-monooxygenase activation protein epsilon)
- ERLIN2 (ER lipid raft associated 2)
- PER3 (period circadian clock 3)
- RNF8 (ring finger protein 8)
- ERBB3 (erb-b2 receptor tyrosine kinase 3)
- GPI (glucose-6-phosphate isomerase)
- EIF4E2 (eukaryotic translation initiation factor 4E family member 2)
- CLU (clusterin)
- HM13 (histocompatibility minor 13)
- UBE2B (ubiquitin conjugating enzyme E2 B)
- DBT (dihydrolipoamide branched chain transacylase E2)
- A0A8V0XJF1
- LRPPRC (leucine rich pentatricopeptide repeat containing)
- RAD18 (RAD18, E3 ubiquitin protein ligase)
- UQCRC1 (ubiquinol-cytochrome c reductase core protein 1)
- USP2 (ubiquitin specific peptidase 2)
- RNF34 (ring finger protein 34)
- JUN (Jun proto-oncogene, AP-1 transcription factor subunit)
- APBB1 (amyloid beta precursor protein binding family B member 1)
- AMBRA1 (autophagy and beclin 1 regulator 1)
- RNF20 (ring finger protein 20)
- HSPD1 (heat shock protein family D (Hsp60) member 1)
- LAPTM5 (lysosomal protein transmembrane 5)
- SMG5 (SMG5, nonsense mediated mRNA decay factor)
- CUL2 (cullin 2)
- TANK (TRAF family member associated NFKB activator)
- NGFR (nerve growth factor receptor)

Genes annotated directly: enables, IBA; IEA (9):
CCDC50, SPOP, AXIN1, TRIM37, JKAMP, UBOX5, DET1, SNCAIP, AXIN2

Genes annotated directly: enables, IBA (4):
GABARAPL2, SPOPL, MAP1LC3B, RHOBTB3

Genes annotated directly: enables, IEA; IBA (5):
- CACYBP (calcyclin binding protein)
- CUL3 (cullin 3)
- CUL4A (cullin 4A)
- CUL4B (cullin 4B)
- CUL5 (cullin 5)
